Organism: Homo sapiens
Source: miEAA, NPInter mature

microRNAs (1):
- hsa-miR-30b-3p

microRNA set: NONHSAG034830
